Organism: Candida albicans SC5314
Source: Gene Ontology annotations
Aspect: biological process
Evidence codes: IBA biological aspect of ancestor

Genes annotated directly (2):
- TPO4 (Tpo4p): involved in, IBA
- TPO3: involved in, IBA

GO term: spermine transport
The directed movement of spermine, N,N-bis(3-aminopropyl)-1,4-diaminobutane, a polyamine formed by the transfer of a propylamine group from decarboxylated S-adenosylmethionine to spermidine, into, out of or within a cell, or between cells, by means of some agent such as a transporter or pore.
Identifier: GO:0000296
Parent terms: is a polyamine transport
